Relations of Homo sapiens RNU5E-6P in curated interaction databases, through Pathway Commons

RNU5E-6P interacts with TRIM25 (BioGRID) [PMID 29117863].